# RIG-I binding

Organism: Homo sapiens
Source: Gene Ontology annotations
Aspect: molecular function
Evidence codes: IBA biological aspect of ancestor; IPI physical interaction

Binding to RIG-I, a cytosolic pattern recognition receptor that initiates an antiviral signaling pathway upon binding to viral RNA.

Genes annotated directly (3):
- RNF135 (ring finger protein 135): enables, IPI with RIGI PMID:23950712; IPI with RIGI PMID:31006531
- SEC14L1 (SEC14 like lipid binding 1): enables, IPI with RIGI PMID:23843640; IBA
- TRIM25 (tripartite motif containing 25): enables, IPI with RIGI PMID:23950712

Identifier: GO:0039552
Synonyms: DDX58 binding; DDX58/RIG-I binding
Parent terms: is a signaling receptor binding
